Organism: Mus musculus
Source: miEAA, GO Annotations indirect mature

microRNAs (59):
- mmu-let-7b-5p
- mmu-let-7e-5p
- mmu-miR-105
- mmu-miR-1192
- mmu-miR-124-3p
- mmu-miR-125b-5p
- mmu-miR-129-1-3p
- mmu-miR-129-2-3p
- mmu-miR-149-5p
- mmu-miR-150-5p
- mmu-miR-17-5p
- mmu-miR-182-5p
- mmu-miR-1971
- mmu-miR-1981-5p
- mmu-miR-19a-3p
- mmu-miR-19b-3p
- mmu-miR-1b-5p
- mmu-miR-203-3p
- mmu-miR-24-3p
- mmu-miR-27a-3p
- mmu-miR-291a-3p
- mmu-miR-294-3p
- mmu-miR-295-3p
- mmu-miR-296-3p
- mmu-miR-298-5p
- mmu-miR-301b-3p
- mmu-miR-302a-3p
- mmu-miR-302b-3p
- mmu-miR-302d-3p
- mmu-miR-3064-5p
- mmu-miR-3085-3p
- mmu-miR-3092-3p
- mmu-miR-3097-5p
- mmu-miR-3110-5p
- mmu-miR-320-3p
- mmu-miR-324-3p
- mmu-miR-329-3p
- mmu-miR-340-5p
- mmu-miR-34b-5p
- mmu-miR-351-5p
- mmu-miR-362-3p
- mmu-miR-3971
- mmu-miR-425-5p
- mmu-miR-466b-3p
- mmu-miR-466c-3p
- mmu-miR-466f-3p
- mmu-miR-466i-3p
- mmu-miR-466m-3p
- mmu-miR-466o-3p
- mmu-miR-466p-3p
- mmu-miR-495-3p
- mmu-miR-5125
- mmu-miR-5127
- mmu-miR-541-5p
- mmu-miR-669b-5p
- mmu-miR-696
- mmu-miR-758-3p
- mmu-miR-7b-5p
- mmu-miR-9-5p

microRNA set: phagocytic cup (GO:0001891)
